HSF4 (heat shock transcription factor 4)
Homo sapiens, ChEA3 tissue library, upper GI

Content: genes co-expressed with the factor in samples of this tissue

Co-expressed genes (300):
PLEKHN1, HMOX1, RGS17P1, S100A3, KIFC2, COL7A1, ARHGAP40, RP11-514P8.6, SCNN1B, HR, CTD-2182N23.1, RPS15AP40, GUCY1B2, RP11-434D2.10, SH3BP5L, SPCS2P1, LAD1, CDC50A, ENTPD6, CTRB1, FOLR1, AC005077.14, RECQL5, PLEKHF1, MINK1,
RAPGEFL1, CNOT12, CTRB2, RUSF1, LYNX1, ARHGAP27, RP11-5A19.5, ESRP2, DUOXA1, EPS8L2, CTTN, CNFN, CTD-2318O12.1, UBC, RP11-618P17.4, C15orf62, FKBP8, LCN6, ZNF653, C17orf100, SCRIB, CLUH, ALDOA, RP11-154P18.2, RP11-14C10.2,
RHOT2, CXorf49, CXorf49B, KAT2A, EPS8L1, KRTAP3-2, TEKTIP1, NIBAN2, GYS1, S100A14, KLK4, PARP10, CTSZ, TMEM259, MUC20P1, PLXNB1, RASGEF1A, KRT16P6, CEP170B, LCE3D, ALS2CL, ESRRA, MROH6, GAK, SPDEF,
RP11-1094M14.8, NAMPT, IGLV5-52, LGALS7B, CDC42BPG, PPAN-P2RY11, IL36R, BFSP1, MRPS18AP1, PADI1, LIMK2, IL17RC, CAPN15, ABHD16B, SPATA32, CCDC71, DPP7, MCL1, CLTB, ANAPC2, ECM1, ACADVL, SPTBN5, CTSB, SNRNP70,
FAM3D, GSTT2B, SIK3, PCYT1A, RP11-927P21.7, ZBTB7B, RNPEPL1, PFKL, USP35, PNMT, GRN, TNIP2, TWF1, TRAPPC10, TMPRSS11D, SLC39A2, TBC1D3G, STAT6, EHBP1L1, MUC21, AP1G2, VSIG10L, SAMD10, RABL6, TGFB1,
RP1-20N18.4, EVPL, AC000095.9, ANO8, KRT31, APH1A, KRT78, CXCL9, ACTN4, DDX5, IL1RN, GIPC1, TRIP10, H2AC19, MAL, DEF6, DUSP9, CSTB, ATN1, IGFBP4, FBXW5, GNA15, TMEM129, MVD, S100A16,
HSPB8, CRCT1, ANXA11, ADGRF4, SBNO2, MED15, HMGN4, RP11-958N24.1, GALNT14, SREBF2, CCDC116, IHH, KRT33A, RTP5, RP1-4G17.5, SPNS2, SLC10A3, SRRM2, AIF1L, SMG5, STXBP2, DNAJC2, TAP2, KRT43P, NFE2L1,
SDF4, BATF, PTK6, NOD2, COL5A3, LIPM, RP11-330H6.5, P4HB, IL4R, MYH14, CALML5, LZTR1, KIF1C, ITGB2, C20orf202, SSR4P1, FBXL19, CKMT1A, CYSRT1, RP11-757O6.6, UGT1A4, TSKS, ACTR2, SLC6A10P, BX842568.4,
RPN1, SCNN1A, PLCB3, TM4SF5, LAMP2, NAPRT, ARRDC1, MTSS2, HCG4P3, AC005042.2, TMEM184A, RETSAT, CCL24, VASP, MLLT10P1, ENDOU, PLEKHG6, BICDL2, ASCC2, TTLL11, PLD2, RBM22P4, RP11-927P21.4, DGKQ, IL36B,
PGK1, DUOX1, GPT2, BHLHE40, SLC68A2P, PKD1P1, STK40, KRT35, KLF5, OVOL3, ERO1A, RPSAP39, CD68, TMEM250, NCCRP1, KLK8, ITGB7, CYB561, ESPL1, LAMTOR1, EVPLL, SYT8, TDRD7, HSFX1, PLS1,
SPRR2D, NLRX1, NUTM2G, SPRR1A, DLST, EPHA2, HK2, RBM8B, HOPX, KRTAP5-9, TRIM29, RP11-486B10.4, IL36A, AC005682.6, REG1B, CAMSAP3, GSTA2, ACIN1, PLXNB3, LRP10, PRSS27, QSOX1, ELMO3, ATF4, GARIN1A,
TREM1, SMAD3, ABCC1, MXD1, SEC61A1, SRCAP, SACK1H, CCL18, RP11-22B23.2, PSORS1C2, PYGB, PRSS21, COMTD1, CES2, KB-1562D12.2, LRCH4, DTX2P1, PNLIPRP3, PLEC, MMP14, PHRF1, SRPRB, HNRNPAB, RP11-692C23.1, MYZAP
